Organism: Homo sapiens
Source: ChEA3 tissue library, endocrine glands
Content: genes co-expressed with the factor in samples of this tissue

Co-expressed genes (300):
KLF17, FABP5P11, RP11-188I24.1, WHR1B, EZHIP, GCKR, KRT18P38, AC005255.5, TEX14, RBM46, APOOP5, S100PBP, OR2R1P, ATP6V0A4, RP11-123C21.2, RP11-292B8.2, RP11-50D9.1, TRIM60P13, KRT18P46, SEPTIN10P1, SLC25A14P1, CTD-2132H18.5, NUCKS1P1, OTX2, RP11-726G23.12,
RP1-321E8.5, ZSCAN5B, STRA8, ST13P2, DUSP28, TLK2P1, TPTE2P3, SMARCAL1, CCL3L1, HMGB1P21, ERVFRD-1, MEIOB, KRT18P65, KRT16P3, AC092718.1, LARS2, RGR, RP11-458F8.3, AK4P6, KRT18P25, KRT18P16, ZNF723, ATF4P3, RP11-67P15.1, CYCSP45,
SIM2, RPL21P119, RPL7AP64, ST13P18, RPL21P10, CCDC121, THAP8, KRT18P55, THAP11, RP11-1396O13.2, PKD2L2, CLPS, MTND5P13, XAGE5, RP11-390M11.1, RPL17P44, ZC2HC1B, GAPDHP32, RNF168, PSMC1P11, CCL3, MTND4P6, CDHR2, CTNNA2, LGALS14,
KHDC3L, SPANXN1, ACY3, ZSCAN4, CEP19, RP11-346D6.4, FAM193A, ITPRIPL1, AC016712.2, RIPPLY3, USP9YP3, CACNA1D, DNAJB5P1, ZNF587B, DNAH12, FRG1GP, LIN28A, RPL31P61, ZNF735, IRX5, SYCP3, DAZL, PSMA8, AC138645.2, ST8SIA1,
RP11-324H7.1, BIK, YPEL1, AC073900.4, NDE1P2, MAGEH1, GPR35, IL1RAPL1, CEP63, MXRA5Y, NDST4, OSBPL5, KLHL32, GRB14, MAST4, DAW1, FCRL1, BPNT1, SPATA3, CPEB3, C10orf67, SEC11B, NUDT18, CNTN5, CRX,
IGSF5, ANP32BP1, BTBD7P1, GPAT2, NKAIN3, ZP1, SPINK2, CTH, OR13I1P, SLC2A4, ANKRD30BP2, MANEAL, PCDHGB6, ADGRD2, ZKSCAN1, ART4, GRIN3B, TEX11, RPL34P1, HNF4A, TADA2A, GBP6, CLEC14A, SCRG1, METTL15,
PLEKHD1, RP11-111M22.2, RP11-312J18.5, OR6K1P, TIPE3, SNAP91, DEPDC4, B3GAT2, CTD-2651B20.5, UTF1, ABHD10, RPL12P13, TAF12, C19orf38, USP8, NECAB1, VN1R1, GPLD1, ANKRD18CP, CLDN18, RP11-9J18.1, RP11-617J18.1, CPM, PDCD4, DDO,
GSDMA, GDPGP1, FDX1P1, DENND10P1, PAGR1, AC006116.27, ZNF439, GRIP1, VRK3, TCEAL5, FUT6, SPDL1, DPPA3, COX7A2L, LMOD3, BLOC1S1, FGD4, SV2C, RPS24P8, HRG, BMPR1B, AL365202.1, NLRP14, CATSPER2, SLC52A1,
TUBB8, NIM1K, ZMYND10, SNX31, NFATC2IP, ZHX3, AS3MT, NEGR1, REC8, FOXP1, SFMBT2, SHLD2P1, OOEP, RP11-77H9.1, PABIR3, ENO1P1, SRGAP2B, RP11-350G24.2, RNF113B, MYO3B, RP11-543P15.1, TAMM41, USF3, USP49, PHF3,
AC007325.1, ACVR2B, RP11-365F18.3, RP1-273G13.1, SENP7, CCBE1, TEX9, NLRP3, GPM6B, RP11-254G11.1, SLC18B1, TIPE1, TCL1A, PCDHGA9, LRRC4C, CNOT6L, EPPIN, BAG1, GPR21, RP11-566K19.12, DDX43, MLANA, NEMF, RPL23AP15, RP11-151F5.2,
RP11-551L14.4, CCDC144BP, STK31, EXOC1, SLC7A3, CELF4, DRC12, SPIB, ZNG1E, GFOD1, FAM120C, PRCP, NOG, CCL3L3, VSX2, RPL15P2, TMEM17, CEP164, PLD5, PLEKHA3, ATP6V0A2, CDX1, C15orf40, FILIP1, SUFU,
SLC19A4P, EFNA5, FBXO27, SPINK9, AAMDC, RIGI, CNDP1, RHEBL1, PPM1K, ESRRB, CCSER2, NCALD, ATP8B3, FITM2, RP13-93L13.2, SLC33A1, ZBTB8A, CPEB1, NOP16, AC026271.5, L3MBTL4, STK33P1, BUB3P1, ATP5F1EP2, RP11-1016B18.1

Transcription factor: PPARA (peroxisome proliferator activated receptor alpha)
